# negative regulation of anaphase-promoting complex-dependent catabolic process

Organism: Candida dubliniensis CD36
Source: Gene Ontology annotations
Aspect: biological process
Evidence codes: IEA electronic annotation

Any process that stops, prevents or reduces the frequency, rate or extent of anaphase-promoting complex-dependent catabolic process.

Genes annotated directly (1):
- CDC28 (cyclin-dependent serine/threonine-protein kinase): acts upstream of or within, IEA

Identifier: GO:1905785
Parent terms: is a negative regulation of proteasomal ubiquitin-dependent protein catabolic process; is a regulation of anaphase-promoting complex-dependent catabolic process
Regulates: negatively regulates anaphase-promoting complex-dependent catabolic process
